TPD52L2
Homo sapiens, miEAA, NPInter mature

microRNAs (20):
hsa-miR-105-3p hsa-miR-1178-3p hsa-miR-1284 hsa-miR-142-3p hsa-miR-186-3p hsa-miR-224-5p hsa-miR-3133 hsa-miR-3163 hsa-miR-365a-3p hsa-miR-365b-3p hsa-miR-369-3p hsa-miR-371a-3p hsa-miR-374a-3p hsa-miR-374b-3p hsa-miR-410-3p hsa-miR-454-3p hsa-miR-485-3p hsa-miR-548c-3p hsa-miR-9-3p hsa-miR-93-3p
